extraocular skeletal muscle development
Homo sapiens, Gene Ontology annotations

The process whose specific outcome is the progression of the extraocular skeletal muscle over time, from its formation to the mature structure. The extraocular muscle is derived from cranial mesoderm and controls eye movements. The muscle begins its development with the differentiation of the muscle cells and ends with the mature muscle. An example of this process is found in Mus musculus.

Identifier: GO:0002074
Parent terms: is a skeletal muscle tissue development; is a skeletal muscle organ development; part of camera-type eye development
Aspect: biological process
Evidence codes: IEA electronic annotation; IMP mutant phenotype

Genes annotated directly (4):
- MYOM1 (myomesin 1): involved in, IEA
- MYH15 (myosin heavy chain 15): involved in, IEA
- MYOM2 (myomesin 2): involved in, IEA
- FOXL2 (forkhead box L2): involved in, IMP PMID:12630957
